GO term: protein-glycine ligase activity, elongating
Species: Drosophila melanogaster
Database: Gene Ontology annotations
Description: Catalysis of the posttranslational transfer of one or more glycine residues to a glycine residue covalently attached to the gamma-carboxyl group of a glutamate residue on a target protein, resulting in the elongation of a polyglycine side chain.
Identifier: GO:0070737
Synonyms: protein glycylase activity, elongating
Parent terms: is a protein-glycine ligase activity
Aspect: molecular function
Evidence codes: IDA direct assay

Genes annotated directly (2):
- TTLL3A (Tubulin tyrosine ligase-like 3A): enables, IDA PMID:19524510
- TTLL3B (Tubulin tyrosine ligase-like 3B): enables, IDA PMID:19524510
